Organism: Rattus norvegicus
Source: Gene Ontology annotations
Aspect: biological process
Evidence codes: IEA electronic annotation; ISO sequence orthology

Genes annotated directly (2):
- Acod1 (aconitate decarboxylase 1): involved in, IEA; ISO
- Tnfaip3 (TNF alpha induced protein 3): involved in, IEA; ISO

GO term: tolerance induction to lipopolysaccharide
Tolerance induction directed at lipopolysaccharide antigens.
Identifier: GO:0072573
Synonyms: tolerance induction to LPS
Parent terms: is a tolerance induction; is a negative regulation of lipopolysaccharide-mediated signaling pathway; part of cellular response to lipopolysaccharide
